# acheiropody

Organism: Drosophila melanogaster
Source: Alliance of Genome Resources disease annotations
Evidence codes: IEA electronic annotation

An osteochondrodysplasia characterized by a lack of formation of the distal extremities has material basis in mutation in the LMBR1 gene.

Associated genes (1):
- lili (lilipod): implicated via orthology, IEA based on LMBR1 (Hsa), Lmbr1 (Mmu)

Identifier: DOID:0050603
Synonyms: acheiropodia; ACHP; Brazilian type acheiropody; Horn-Kolb syndrome
Parent terms: is a autosomal recessive disease; is a osteochondrodysplasia; is a Congenital Foot Deformities; is a Congenital Hand Deformities
